Organism: Drosophila melanogaster
Source: FlyEnrichr library GO Biological Process 2018
Set type: genes annotated to a Gene Ontology biological process

Genes (12):
Rbcn-3A, Rbcn-3B, Vha100-1, Vha100-2, Vha100-3, Vha100-4, Vha100-5, Vha55, Vha68-1, VhaAC39-1, VhaAC39-2, Wdr24

Set: vacuolar acidification (GO:0007035)
